Organism: Danio rerio
Source: Alliance of Genome Resources disease annotations
Evidence codes: IEA electronic annotation

Associated genes (4):
- mbl2 (mannose binding lectin 2): implicated via orthology, IEA based on MBL2 (Hsa)
- hbl2 (hexose-binding lectin 2): implicated via orthology, IEA based on MBL2 (Hsa)
- hbl4 (hexose-binding lectin 4): implicated via orthology, IEA based on MBL2 (Hsa)
- hbl1 (hexose-binding lectin 1): implicated via orthology, IEA based on MBL2 (Hsa)

Disease: bacterial vaginosis
A vaginitis that is characterized by a grayish vaginal discharge usually of foul odor and the presence of Gardnerella vaginalis.
Identifier: DOID:3385
Synonyms: Bacterial Vaginitides; Bacterial Vaginitis; Bacterial Vaginoses; Nonspecific Vaginitis
Parent terms: is a bacterial infectious disease; is a vaginitis
